Organism: Homo sapiens
Source: DSigDB
Evidence: PubChem bioassay activity

Targets (6):
- AHR (aryl hydrocarbon receptor): Potency 13.3332 uM; AhR Potency (uM) 16.5803 uM; AhR Potency (uM) 17.7801 uM; Potency 24.3365 uM
- CYP1A2 (cytochrome P450 family 1 subfamily A member 2)
- CYP2C9 (cytochrome P450 family 2 subfamily C member 9): Potency 12.5893 uM
- EHMT2 (euchromatic histone lysine methyltransferase 2): Potency 8.4368 uM
- NFE2L2 (NFE2 like bZIP transcription factor 2): Ratio Potency (uM) 29.4844 uM
- TDP1 (tyrosyl-DNA phosphodiesterase 1): Potency 11.8856 uM

Compound: sulindac
